# cystinosis

Organism: Homo sapiens
Source: DISEASES (Jensen lab), knowledge channel; confidence from 1 to 5

A lysosomal storage disease characterized by the abnormal accumulation of cystine in the lysosomes. It follows an autosomal recessive inheritance pattern and that has material basis in mutations in the CTNS gene, located on chromosome 17.

Genes annotated directly (1):
- CTNS (cystinosin, lysosomal cystine transporter): confidence 5, MedlinePlus

Identifier: DOID:1064
Synonyms: CTNS; cystine diatheses; Cystine Diathesis; Cystine Disease; cystine diseases; Cystine Storage Disease
Parent terms: is a autosomal recessive disease; is a lysosomal storage disease
